Organism: Homo sapiens
Source: miEAA, NPInter precursor

microRNAs (17):
hsa-mir-29c, hsa-mir-6807, hsa-mir-421, hsa-mir-6838, hsa-mir-222, hsa-mir-107, hsa-mir-451a, hsa-mir-150, hsa-mir-216b, hsa-mir-196a-2, hsa-mir-32, hsa-mir-181c, hsa-mir-24-1, hsa-mir-320a, hsa-mir-122, hsa-mir-181d, hsa-mir-448

microRNA set: C22orf43
